Organism: Homo sapiens
Source: Harmonizome
Significance values for all gene-SNP pairs testing likelihood that SNP affects gene expression

chr12_57768115_G_C_b38: CYP27B1
  SNP on Chromosome 12 (Genotype Tissue Expression, rs3782130)
chr1_109448387_C_A_b38: SYPL2
  SNP on Chromosome 1 (Genotype Tissue Expression, rs2043059)
chr20_45856484_A_T_b38: CTSA
  SNP on Chromosome 20 (Genotype Tissue Expression, rs2007155)
chr17_58640844_C_T_b38: RAD51C
  SNP on Chromosome 17 (Genotype Tissue Expression, rs35828828)
chr2_88524345_C_T_b38: SPMIP9
  SNP on Chromosome 2 (Genotype Tissue Expression, rs11887300)
chr4_123563_G_C_b38: ZNF718
  SNP on Chromosome 4 (Genotype Tissue Expression, rs7692530)
chr9_2065892_G_T_b38: SMARCA2
  SNP on Chromosome 9 (Genotype Tissue Expression, rs10811366)
chr2_79020384_T_C_b38: REG3G
  SNP on Chromosome 2 (Genotype Tissue Expression, rs436758)
chr7_73832166_C_T_b38: METTL27
  SNP on Chromosome 7 (Genotype Tissue Expression, rs1127156)
chr2_47467113_C_G_b38: MSH2
  SNP on Chromosome 2 (Genotype Tissue Expression, rs17224682)
chr11_220401_C_T_b38: PSMD13, SIRT3
  SNP on Chromosome 11 (Genotype Tissue Expression, rs10794301)
chr17_46057618_G_A_b38: LRRC37A3
  SNP on Chromosome 17 (Genotype Tissue Expression, rs62060768)
chr4_146524907_G_T_b38: SLC10A7
  SNP on Chromosome 4 (Genotype Tissue Expression, rs2358266)
chr9_960221_G_C_b38: DMRT3
  SNP on Chromosome 9 (Genotype Tissue Expression, rs17384966)
chr14_73885953_C_G_b38: PTGR2
  SNP on Chromosome 14 (Genotype Tissue Expression, rs8012900)
chrX_44334553_A_G_b38: EFHC2
  SNP on Chromosome X (Genotype Tissue Expression, rs5906922)
chr2_28984086_A_C_b38: TOGARAM2
  SNP on Chromosome 2 (Genotype Tissue Expression, rs4074179)
chr2_102468797_C_G_b38: SLC9A4
  SNP on Chromosome 2 (Genotype Tissue Expression, rs12463588)
chr1_16981663_C_T_b38: MFAP2
  SNP on Chromosome 1 (Genotype Tissue Expression, rs9435732)
chr4_76012292_A_G_b38: NAAA, CXCL10
  SNP on Chromosome 4 (Genotype Tissue Expression, rs10518143)
chr2_1403856_C_T_b38: TPO
  SNP on Chromosome 2 (Genotype Tissue Expression, rs11675342)
chr19_9367192_C_T_b38: ZNF266
  SNP on Chromosome 19 (Genotype Tissue Expression, rs1835986)
chr19_51741925_G_A_b38: FPR1, SPACA6
  SNP on Chromosome 19 (Genotype Tissue Expression, rs73568373)
chr7_90366141_T_C_b38: GTPBP10
  SNP on Chromosome 7 (Genotype Tissue Expression, rs11769176)
chr7_101973_C_T_b38: FAM20C
  SNP on Chromosome 7 (Genotype Tissue Expression, rs73669570)
chr5_65617050_T_C_b38: PPWD1
  SNP on Chromosome 5 (Genotype Tissue Expression, rs40195)
chr6_26527296_G_C_b38: HMGN4
  SNP on Chromosome 6 (Genotype Tissue Expression, rs1056347)
chr5_69304511_C_T_b38: CCDC125
  SNP on Chromosome 5 (Genotype Tissue Expression, rs6869305)
chr19_49390770_T_TC_b38: KASH5, DKKL1
  SNP on Chromosome 19 (Genotype Tissue Expression, rs61018355)
chr1_6433403_T_C_b38: ESPN
  SNP on Chromosome 1 (Genotype Tissue Expression, rs7516993)

Collection: GTEx eQTL 2025
